Organism: Sus scrofa
Source: Gene Ontology annotations
Aspect: biological process
Evidence codes: IBA biological aspect of ancestor; IEA electronic annotation

Genes annotated directly (2):
- TOP2B (DNA topoisomerase II beta): involved in, IBA
- LATS1 (large tumor suppressor kinase 1): involved in, IEA

Further genes annotated to more specific terms (106):
EML4 SPDL1 MISP SKA2 CENPA A0A287B5T7 CDCA8 MAP10 NUF2 KIF2C VPS4B SMC4 SMC2 ABRAXAS2 RACGAP1 CHMP2B AKAP8 CUL3 PSRC1 SKA1 CHMP2A CENPC KPNB1 H3-3A A0A287BKF7
SPICE1 KIF18B SMC3 CEP192 NCAPG2 A0A4X1U928 A0A8W4FM65 AKAP8L NCAPH2 KIF3B NCAPG PHF13 RANGRF RB1 F2Z5K9 KIF14 CCDC66 UHRF1 INO80 VPS4A ESPL1 KIF18A CCDC61 NUP62 CENPI
SKA3 ABRAXAS1 RHOA AURKB CHMP6 NUDC CHMP4A RRS1 CHEK2 CDT1 KIF23 NCAPD3 RAN BECN1 NUSAP1 SPAG5 PRICKLE1 PLK1 PRC1 PRODH2 KATNB1 ARHGEF10 A0A8W4FKF4 BCCIP TUBG2
CHMP5 KIF11 TEX14 ZWINT KLHL22 CLASP1 CENPE ZW10 NCAPH WAPL RAB11A MZT1 ZNF207 ANKRD53 NIPBL TPX2 SMC1A CHMP1A KIF4A WRAP73 MAP9 NSL1 MAD1L1 MIS12 KIF22
STAG1 NDC80 KNSTRN CDC23 KIFC1 NCAPD2

GO term: sister chromatid segregation
The cell cycle process in which sister chromatids are organized and then physically separated and apportioned to two or more sets.
Identifier: GO:0000819
Parent terms: is a chromosome organization; is a nuclear chromosome segregation
Child terms with annotated genes: mitotic sister chromatid segregation (105); sister chromatid biorientation (2)
